GO term: intracellular monoatomic ion homeostasis
Species: Rattus norvegicus
Database: Gene Ontology annotations
Description: A homeostatic process involved in the maintenance of a steady state level of monoatomic ions within a cell. Monatomic ions (also called simple ions) are ions consisting of exactly one atom.
Identifier: GO:0006873
Synonyms: cellular monoatomic ion homeostasis
Parent terms: is a monoatomic ion homeostasis; is a intracellular chemical homeostasis
Child terms with annotated genes: intracellular monoatomic anion homeostasis (14); intracellular monoatomic cation homeostasis (466)
Aspect: biological process
Further genes annotated only to more specific terms: 474
Evidence codes: ISO sequence orthology; ISS sequence or structural similarity

Genes annotated directly (2):
- Rhag (Rh-associated glycoprotein): involved in, ISS; ISO
- Rhcg (Rh family, C glycoprotein): involved in, ISS; ISO
